Organism: Mus musculus
Source: Enrichr library MGI Mammalian Phenotype 2017
Set type: genes associated with a phenotype

Genes (40):
- Bcor (BCL6 interacting corepressor)
- Bmp4 (bone morphogenetic protein 4)
- Cyp26a1 (cytochrome P450, family 26, subfamily a, polypeptide 1)
- Disp1 (dispatched RND transporter family member 1)
- Efnb2 (ephrin B2)
- Elp1 (elongator complex protein 1)
- Eng (endoglin)
- Foxh1 (forkhead box H1)
- Gjc1 (gap junction protein, gamma 1)
- Hand2 (heart and neural crest derivatives expressed 2)
- Hif1a (hypoxia inducible factor 1, alpha subunit)
- Ift140 (intraflagellar transport 140)
- Ift46 (intraflagellar transport 46)
- Intu (inturned planar cell polarity protein)
- Kcnh2 (potassium voltage-gated channel, subfamily H (eag-related), member 2)
- Kdm2a (lysine (K)-specific demethylase 2A)
- Kif3a (kinesin family member 3A)
- Kmt2b (lysine (K)-specific methyltransferase 2B)
- Lbx1 (ladybird homeobox 1)
- Mecom (MDS1 and EVI1 complex locus)
- Mesp1 (mesoderm posterior 1)
- Mib1 (MIB E3 ubiquitin protein ligase 1)
- Mks1 (MKS transition zone complex subunit 1)
- Myl7 (myosin, light polypeptide 7, regulatory)
- Nkx2-5 (NK2 homeobox 5)
- Nodal (nodal growth differentiation factor)
- Nr6a1 (nuclear receptor subfamily 6, group A, member 1)
- Ovol2 (ovo like zinc finger 2)
- Phc1 (polyhomeotic 1)
- Pibf1 (progesterone immunomodulatory binding factor 1)
- Pkd2 (polycystin 2, transient receptor potential cation channel)
- Qki (quaking, KH domain containing RNA binding)
- Rdh10 (retinol dehydrogenase 10 (all-trans))
- Smo (smoothened, frizzled class receptor)
- T (brachyury, T-box transcription factor T)
- Tbx3 (T-box 3)
- Tmed2 (transmembrane p24 trafficking protein 2)
- Tmod1 (tropomodulin 1)
- Vangl2 (VANGL planar cell polarity 2)
- Zic3 (zinc finger protein of the cerebellum 3)

Gene set: MP:0000269 abnormal heart looping
